# PMC2984239__F5

Organism: Homo sapiens
Source: Harmonizome dataset PFOCR Pathway Figure Associations 2023
Set type: pathway

Merged network pathway analysis of proteins involved in cellular assembly and organization, cellular compromise, and protein folding that were identified in cytoplasmic fraction (Pathway Figure Optical Character Recognition, )

Genes (7):
WNT10A, TRMT112, TRMT1, PHB2, RAB18, HNF4A, PHB1

Study: PMC2984239
Link: https://pfocr.wikipathways.org/figures/PMC2984239__F5.html
